Organism: Mus musculus
Source: Gene Ontology annotations
Aspect: biological process
Evidence codes: IEA electronic annotation; IMP mutant phenotype; ISO sequence orthology; ISS sequence or structural similarity

Genes annotated directly (3):
- Gucy2e (guanylate cyclase 2e): involved in, IEA; ISO
- Aipl1 (aryl hydrocarbon receptor-interacting protein-like 1): acts upstream of or within, IMP (regulates G protein-coupled opsin signaling pathway) PMID:15365173; IMP (regulates G protein-coupled opsin signaling pathway) PMID:15365178
- Grk1 (G protein-coupled receptor kinase 1): involved in, IEA; ISS; ISO

Further genes annotated to more specific terms (2):
- Rho (rhodopsin)
- Arr3 (arrestin 3, retinal)

GO term: regulation of opsin-mediated signaling pathway
Any process that modulates the frequency, rate or extent of opsin-mediated signaling.
Identifier: GO:0022400
Synonyms: regulation of rhodopsin mediated signaling pathway; regulation of rhodopsin mediated signalling
Parent terms: is a regulation of G protein-coupled receptor signaling pathway; is a regulation of response to external stimulus
Regulates: regulates G protein-coupled opsin signaling pathway
Child terms with annotated genes: negative regulation of opsin-mediated signaling pathway (3)
